Organism: Danio rerio
Source: Gene Ontology annotations
Aspect: biological process
Evidence codes: IBA biological aspect of ancestor; IEA electronic annotation; ISS sequence or structural similarity

Genes annotated directly (2):
- anp32a (acidic nuclear phosphoprotein 32 family member A): involved in, ISS
- nup58 (nucleoporin 58): involved in, IEA; IBA

Genes annotated directly: involved in, IEA (10):
xpot nup35 nup98 nutf2 nup88 nup205 ran xpo7 nup160 nxt2

Further genes annotated to more specific terms (70):
- cchcr1 (coiled-coil alpha-helical rod protein 1)
- cse1l (chromosome segregation 1 like)
- ddx39aa (DExD-box helicase 39Aa)
- ddx39b (DExD-box helicase 39B)
- dzip1 (DAZ interacting zinc finger protein 1)
- eif4ea (eukaryotic translation initiation factor 4ea)
- eif6 (eukaryotic translation initiation factor 6)
- eny2 (ENY2 transcription and export complex 2 subunit)
- fam53b (family with sequence similarity 53 member B)
- gle1 (GLE1 RNA export mediator)
- hikeshi (heat shock protein nuclear import factor hikeshi)
- ipo11 (importin 11)
- ipo13a (importin 13a)
- ipo13b (importin 13b)
- ipo4 (importin 4)
- ipo5 (importin 5)
- iws1 (interacts with SUPT6H, CTD assembly factor 1)
- kpna1 (karyopherin subunit alpha 1)
- kpna3 (karyopherin subunit alpha 3)
- kpna5 (karyopherin subunit alpha 5)
- kpna6 (karyopherin subunit alpha 6)
- kpnb1 (karyopherin subunit beta 1)
- lsg1 (large 60S subunit nuclear export GTPase 1)
- ltv1 (LTV1 ribosome biogenesis factor)
- lzts2a (leucine zipper, putative tumor suppressor 2a)
- lzts2b (leucine zipper, putative tumor suppressor 2b)
- mcm3ap (minichromosome maintenance complex component 3 associated protein)
- ncbp2 (nuclear cap binding protein subunit 2)
- nmd3 (NMD3 ribosome export adaptor)
- npm1a (nucleophosmin 1a)
- npm1b (nucleophosmin 1b)
- nup107 (nucleoporin 107)
- nup133 (nucleoporin 133)
- nup153 (nucleoporin 153)
- nup188 (nucleoporin 188)
- nup214 (nucleoporin 214)
- nup42 (nucleoporin 42)
- nup54 (nucleoporin 54)
- nup62l (nucleoporin 62 like)
- nup85 (nucleoporin 85)
- nup93 (nucleoporin 93)
- nxf1a (nuclear RNA export factor 1a)
- nxf1b (nuclear RNA export factor 1b)
- pcid2 (PCI domain containing 2)
- poldip3 (polymerase (DNA-directed), delta interacting protein 3)
- pom121 (POM121 transmembrane nucleoporin)
- prickle1b (prickle homolog 1b)
- pttg1ip2
- pttg1ipa (PTTG1 interacting protein a)
- rae1 (ribonucleic acid export 1)
- sdad1 (SDA1 domain containing 1)
- si:dkey-17o15.2 (si:dkey-17o15.2)
- si:dkey-24l11.2 (si:dkey-24l11.2)
- snupn (snurportin 1)
- strada (STE20 related adaptor alpha)
- thoc1 (THO complex 1)
- thoc2 (THO complex 2)
- thoc5 (THO complex 5)
- thoc6 (THO complex 6)
- thoc7 (THO complex 7)
- tnpo1 (transportin 1)
- tnpo2b (transportin 2b)
- tpra (translocated promoter region a, nuclear basket protein)
- tprb (translocated promoter region b, nuclear basket protein)
- xpo1a (exportin 1 (CRM1 homolog, yeast) a)
- xpo1b (exportin 1 (CRM1 homolog, yeast) b)
- xpo4 (exportin 4)
- xpo5 (exportin 5)
- xpo6 (exportin 6)
- zc3h11a (zinc finger CCCH-type containing 11A)

GO term: nucleocytoplasmic transport
The directed movement of molecules between the nucleus and the cytoplasm.
Identifier: GO:0006913
Parent terms: is a nuclear transport
Child terms with annotated genes: nuclear export (57); import into nucleus (35)
